Organism: Homo sapiens
Source: Harmonizome dataset Pathway Commons Protein-Protein Interactions
Set type: interacting protein
Association: protein-protein associations from low-throughput or high-throughput protein-protein interaction data
Measurement: association by data aggregation

Genes (1):
- HNF4A (hepatocyte nuclear factor 4 alpha)

Set: CYP21A2
cytochrome P450, family 21, subfamily A, polypeptide 2. This gene encodes a member of the cytochrome P450 superfamily of enzymes. The cytochrome P450 proteins are monooxygenases which catalyze many reactions involved in drug metabolism and synthesis of cholesterol, steroids and other lipids. This protein localizes to the endoplasmic reticulum and hydroxylates steroids at the 21 position. Its activity is required for the synthesis of steroid hormones including cortisol and aldosterone. Mutations in this gene cause congenital adrenal hyperplasia. A related pseudogene is located near this gene; gene conversion events involving the functional gene and the pseudogene are thought to account for many cases of steroid 21-hydroxylase deficiency. Two transcript variants encoding different isoforms have been found for this gene. [provided by RefSeq, Jul 2008] (NCBI Entrez Gene Database, 1589)
Link: http://www.ncbi.nlm.nih.gov/gene/1589
